# abnormal myeloid dendritic cell morphology

Organism: Mus musculus (genes given as human orthologs)
Source: Harmonizome dataset MPO Gene-Phenotype Associations
Set type: phenotype
Association: gene-phenotype associations from phenotyping studies of knockout mice
Measurement: association by various assays depending on phenotype

any structural anomaly of phagocytic cells of the myeloid lineage that capture antigens in the periphery and then migrate to the lymphoid organs and secrete cytokines to initiate immune responses (Mammalian Phenotype Ontology, MP_0006173)

Genes (23):
- AHR (aryl hydrocarbon receptor)
- BATF3 (basic leucine zipper ATF-like transcription factor 3)
- BCL3 (BCL3 transcription coactivator)
- CCR6 (C-C motif chemokine receptor 6)
- CD207 (CD207 molecule)
- CLEC10A (C-type lectin domain containing 10A)
- CSF1 (colony stimulating factor 1)
- CSF1R (colony stimulating factor 1 receptor)
- FLT3LG (fms related receptor tyrosine kinase 3 ligand)
- GPR183 (G protein-coupled receptor 183)
- IL10 (interleukin 10)
- IL2RG (interleukin 2 receptor subunit gamma)
- IL34 (interleukin 34)
- ITGB6 (integrin subunit beta 6)
- JAK3 (Janus kinase 3)
- NFKB1 (nuclear factor kappa B subunit 1)
- NFKB2 (nuclear factor kappa B subunit 2)
- RUNX3 (RUNX family transcription factor 3)
- SPPL2A (signal peptide peptidase like 2A)
- STK4 (serine/threonine kinase 4)
- TGFB1 (transforming growth factor beta 1)
- TIPE2 (TNF alpha induced protein 8 like 2)
- TNFSF11 (TNF superfamily member 11)

Link: http://www.informatics.jax.org/searches/Phat.cgi?id=MP:0006173
